Organism: Caenorhabditis elegans
Source: Alliance of Genome Resources disease annotations
Evidence codes: IEA electronic annotation

Associated genes (3):
- mlt-7 (Peroxidase mlt-7 light chain): marker via orthology, IEA based on MPO (Hsa)
- skpo-1 (Peroxidase skpo-1): marker via orthology, IEA based on MPO (Hsa)
- skpo-2 (peroxidase): marker via orthology, IEA based on MPO (Hsa)

Disease: status asthmaticus
An acute asthma that is characterized by an acute episode with a progressive severity that is poorly responsive to standard therapeutic measures, regardless of disease severity or phenotypic variant.
Identifier: DOID:9362
Synonyms: Asthmatic Crises; Asthmatic Crisis; Asthmatic Shock; Asthmatic Shocks; asthma with status asthmaticus; severe asthma attack
Parent terms: is a acute asthma
